Organism: Homo sapiens
Source: Harmonizome dataset COMPARTMENTS Curated Protein Localization Evidence Scores
Set type: cellular component
Association: protein-cellular component associations by integrating evidence from manual literature curation
Measurement: association by literature curation

Genes (21):
ATP5MC1, ATP5PB, ATP5MC3, ATP5MF, DMAC2L, ATP5MC2, MT-ATP8, ATP6V0E1, ATP6V0E2, ATP5MG, ATP6V0D1, ATP6V0D2, ATP6V0C, ATP6V0B, ATP5PD, ATP5ME, ATP5PF, ATP6V0A2, ATP6V0A1, ATP6V0A4, TCIRG1

Set: proton-transporting two-sector atpase complex, proton-transporting domain
A protein complex that forms part of a proton-transporting two-sector ATPase complex and carries out proton transport across a membrane. The proton-transporting domain (F0, V0, or A0) includes integral and peripheral membrane proteins. (Gene Ontology, GO_0033177)
